Organism: Dictyostelium discoideum
Source: Gene Ontology annotations
Aspect: molecular function
Evidence codes: IBA biological aspect of ancestor; IDA direct assay; IEA electronic annotation

Genes annotated directly (4):
- dynF (dynactin subunit p27): enables, IBA
- lis1 (WD40 repeat-containing protein): enables, IEA
- mtaA (XMAP215 family protein): enables, IDA PMID:15186508
- eb1 (microtubule-associated protein EB1): enables, IDA PMID:15186508

GO term: dynein complex binding
Binding to a dynein complex, a protein complex that contains two or three dynein heavy chains and several light chains, and has microtubule motor activity.
Identifier: GO:0070840
Parent terms: is a protein-containing complex binding
